Organism: Mus musculus
Source: miEAA, miRBase Cluster precursor

microRNAs (4):
mmu-mir-3960 mmu-mir-2861 mmu-mir-1954 mmu-mir-8093

microRNA set: chr2 32652329 32712972
